Organism: Homo sapiens
Source: miEAA, MNDR precursor

microRNAs (12):
hsa-mir-1972-1 hsa-mir-1184-1 hsa-mir-203a hsa-mir-371a hsa-mir-451a hsa-mir-664a hsa-mir-486-1 hsa-mir-124-2 hsa-mir-151a hsa-mir-124-3 hsa-mir-509-1 hsa-mir-663a

microRNA set: Ovarian Neoplasms
